Gene set: spinal cord neural plate
Species: Danio rerio
Database: FishEnrichr library Anatomy GeneRIF Predicted zscore
Set type: genes predicted for the term from their co-expression with genes already linked to it

Genes (43):
sparc yap1 dld wnt8a prdm5 hoxb1a her8a msgn1 smo wnt8-2 slc2a10 fzd7b fgf8a alcamb rax selenon fzd8a hes4 greb1 tbxta sema3d znfl1 lamb1a crabp2b nrarpa
serpine1 meox1 ripply1 wnt5b olig4 her1 ccdc80 net1 dmbx1a shha crabp2a dlx3b ihhb foxa2 bmp3 cdx4 nkx2.7 hes3
